ZNF3 (zinc finger protein 3)
Homo sapiens, ChEA3 tissue library, lung

Content: genes co-expressed with the factor in samples of this tissue

Co-expressed genes (300):
TTI2, ZFR2, FKRP, SIAE, S1PR3, MICA, WDR31, GTF2IRD2, C5orf63, PTCH2, RTCA, SHF, BLTP3A, ZNF638, YEATS2, ZNF781, CCL16, XYLT2, H4C1, TSPAN10, DBP, CTC1, AC098614.2, H4C11, ARGFXP1,
H2BC3, OSBPL10, H3C12, MARCKSL1P2, E2F3P2, H4C2, VPS50, GNPTAB, CDC5L, H2AC12, KCNMB4, H2AC7, H4C9, MAPK9, AC004386.4, OPRK1, H4C13, ST8SIA1, ZNF277, ISCA1, DACT3, ATP5PD, TMEM120B, ARGFX, AKIP1,
EPHA3, PCDHGB8P, ANKRD62, BRIX1, NPHP1, AMT, GCM1, OR51E2, TMEM107, IL1RAPL1, PLEKHJ1, MAPK12, ADRB1, TEDDM1, DDX19A, SATB2, H3C13, TCF7L1, DPP9, H3C15, H3C14, LGR6, H3P4, SPAG7, ZNF284,
ANKRD30B, NDUFB1, PLCD4, TUBD1, RP1-62D2.4, HINT3, CELF5, H4C6, RP11-350G24.2, LASP1NB, PGPEP1, U91328.2, NPAP1P3, H2AC15, DDX25, TBR1, ADAMTS18, DAND5, ZNF500, MAPKBP1, SEC22A, ZNF835, ICA1L, RP11-628J14.1, MATCAP2,
NOVA1, PPIAL4G, H2BC10, HES7, H2AC4, ZNF66, H3C3, SLC5A5, FOXB1, KIAA0586, MSX1, H2BC11, NDRG3, BAG4, ADPRHL1, MIR9-1HG, TAF1D, GGA1, OAZ3, FAM110D, PRMT7, ZSCAN5A, SERAC1, DEF8, ZNF623,
POM121L9P, ALG14, LILRA5, MIGA1, CTD-2369P2.10, SLC25A48, RP11-570L14.1, NUGGC, SKP2, BCL10, CPEB1, RPS3AP46, AC008686.1, DAGLB, NGRN, AC111200.2, ACSF2, RP11-229P13.2, CCDC24, FKBP9P1, HLCS, NDUFS7, RND2, H4C14, GRIA4,
RIPPLY3, CABYRP1, CHAF1B, SLITRK2, SLC28A2, CCNDBP1, H2BC17, VTI1A, RP11-156J23.1, INTS10, SCLY, RPL7L1, DCAKD, DNAL1, RP11-560O20.1, SPIB, KB-1980E6.2, FAM76A, H2AC8, CELF4, RIMBP3B, ELOA3BP, RP11-333E13.4, BOLA2P2, ATP8A2,
GPR137C, CTD-2062F14.2, TMPRSS11B, RP1-296G17.3, ABC7-42418200C9.1, HMOX2, H2AC16, EFCAB12, KIN, MAGED4, AQR, PCDHGB6, SFI1, ZNF688, RP11-91A18.1, CDKL1, SYCP3, GPR35, MOBP, ADGRD2, FIS1, UAP1L1, NIFKP4, DSTNP1, GTF3C5,
OR4F28P, H4C4, SLC24A4, ZNF286B, ANKS4B, ATP7A, AZU1, BPNT1, FANCD2, ARIH1, KLHL2, PPIL6, TLCD2, ARK2C, TMEM130, ANKRD13D, DNAJB5P1, IFNL3P1, AICDA, SRGAP2B, AFMID, CRB1, SUMO2P17, BLCAP, H4C5,
ZNF90P3, RPS2P45, AC083899.1, CPT2, RPLP0P2, CDK19, SGPL1, FUT2, ETV3, LIMS4, DDB1, C20orf144, GPR4, ZNF285, CRELD2, MTHFD2P1, SACK1A, NT5DC3, EMX2, KIF3B, PSPN, TMEM41A, CSF2RA, LNX2, SLC1A6,
POMZP3, ZSWIM1, HNF1B, HS3ST3B1, STAR, SLC15A1, TCEANC, RP11-844P9.4, SIX3, EXOSC6, RP11-252A24.2, H2BC27P, H4C15, RP11-329N22.2, RAB29, BRAT1, RP11-629P16.1, PRKAG1, RPS6P21, H3C7, H3C11, TRIM64EP, AC002429.5, AP5M1, SCAND3,
TRMT9B, GRAMD4P5, MRPS17P1, SGO1, DNAI4, RASA4B, C3orf70, UBE3D, H2BC5, GPATCH2, ZNF578, USF1, ZNF556, RP11-566K19.12, OR8B5P, DUSP21, GRPEL2P2, DUX4L29, GAN, SYT12, KY, TCEANC2, RHNO1, HEMK1, MTND4P1
